# chemokine (C-C motif) ligand 21 binding

Organism: Bos taurus
Source: Gene Ontology annotations
Aspect: molecular function
Evidence codes: IBA biological aspect of ancestor

Binding to chemokine (C-C motif) ligand 21.

Genes annotated directly (1):
- CCR7 (C-C motif chemokine receptor 7): enables, IBA

Identifier: GO:0035758
Synonyms: CCL21 binding
Parent terms: is a C-C chemokine binding
